# Mouse 355 V3d

Organism: Mus musculus
Source: Enrichr library Allen Brain Atlas 10x scRNA 2021
Set type: marker genes of a cell type
Resource: https://portal.brain-map.org/

Up-regulated or higher (327):
Trappc6a, Rpl18a, Rabepk, Pitpnm1, Chchd1, Polr1h, Chgb, mt-Co2, Mpdu1, Dpy30, Cox20, Mrpl11, Eef1a1, Tomm7, Cerkl, Zfp787, Lamtor5, Tdrd7, Anapc15, Rps13, Vamp9, Rps29, Wscd1, Col8a1, Vmp1,
Mrpl41, Tcta, Ndufaf8, Rps8, Trappc2b, Fyco1, Ost4, Rpl7a-ps5, Sf3b6, Mthfd2l, Dnajc17, Tmem258, Rpl36a-ps1, Ppp1cc, Hmgn2, Rpl12, Atp5pd, Cfap251, Wdr83os, Psma4, Rcc1, Pcbp3, Cirbp, Tbc1d8, Spag6l,
Rpl28, Atp5mj, Rpl22, Gm14820, Cox8a, Acly, Snrpd2, Mylk, mt-Atp6, Tmco1, Rps14, Stmp1, Fam229b, Fam204a, Ppfia4, Traf5, Micos13, Tmem106c, Ctla4, Mrpl55, Rps23, Efcab8, Use1, Psma6, Cmss1,
Rack1, Fkbp3, Pcbd1, 2310009B15Rik, Mrpl54, Tmem205, Dpm3, Anapc13, Mrps21, Tbc1d2b, Cox17, Usp50, Rps12-ps3, Aurkaip1, Bud31, Anp32b, Ndufc2, Hmgn1, Rpl14, Laptm4b, Anp32e, Clybl, Acot13, Ciao2a, Flot1,
Cstb, Rab26os, Cfap68, Rpl18, Rps15, Rps27a, Tmem80, Vps28, Rpl23a, Aamdc, Irs1, Ppdpf, Qdpr, mt-Nd1, Mrpl34, Rnf5, Nop10, Tsen34, Kdg4, Rabac1, Ndufc1, H2bc6, Eri3, Cnbd2, Coxfa4,
Ndufb7, Immp1l, Tma7, Slirp, Fam162a, Unc119, Siva1, Cdhr1, mt-Cytb, Lage3, Sumf1, Dpcd, Mir124a-1hg, Tpcn1, Rpgrip1, mt-Nd3, Mrpl14, Fth1, Acad10, Tecpr1, Rxrg, Ap2s1, Cdc26, Slc25a33, Prxl2a,
Tmbim4, Cfap46, Upf3b, Ybx3, Polr2k, Ndufs2, Hsd17b4, Rpl39, Dnajc12, Rpl10a, Paxx, Fdx1, Eif3f, Edf1, Rpl9-ps6, mt-Nd2, Gm28153, Stx3, Glo1, Serf2, Alkbh6, Coq8b, Ssu72, H3f3b, Cox6b1,
Slc6a8, Rps25, Rpl21, Rpl36, Ddt, Rrm2b, Rps24, Park7, Ctnna1, Anapc11, H2az2, Smim8, Rpl30, Med27, Msi1, Pdzd11, Atp5pf, H3f3a, Cib2, Ubxn4, Coq7, Zfand6, Dtymk, mt-Nd5, Rpl41,
mt-Co3, Rps11, Snhg20, Gm10076, Smim11, Wbp1, Rps17, Rpl32, Gnai2, Sdhaf4, Wdr89, Trmt112, Rpgr, Sp3os, Gm10073, Cep290, Lamtor2, Rpl27-ps3, C1qtnf4, CT025619.1, Rplp2, Baz2b, Pnpla7, Trnp1, Rpl19,
Nudcd3, Timm17b, Cnpy2, Txn1, Hcfc1r1, Ubl5, Rpl7a, Nt5c3b, Cebpzos, Rpl13a, Cd63, Prdx1, Mrpl17, Snrpd1, Rplp1, mt-Co1, Chchd7, Zfp444, Lsm6, Rgs9, Abracl, Ift25, Rpl34, H2bc4, Mcee,
Ftl1, Fam120aos, Mrpl51, Rps3, Gm39469, Rpl26, Gm40271, Mrpl49, Gabarap, Sec61g, Romo1, Uqcrb, Cnot6, mt-Nd4, Mrpl24, 2410004B18Rik, Zranb1, Rps20, Rtl8b, Atp5mf, Rpl23, Bola3, Ftl1-ps1, Rpl35a, Ten1,
Rps28, Rps9, Cdk2ap2, Rps27rt, Cwc15, Rps18-ps5, Ddah1, Rplp0, Atp5mc2, Son, Fau, Mrpl42, Atp5me, Snrpe, Rpl6, Svbp, Prr13, Prcd, Cystm1, Cetn2, Pde6d, Uqcr11, Pgm2, Ndufa1, Hint2,
Nucleolin, Atp5f1e, Ttc9c, Pdlim7, Mrpl27, Lingo3, Mrps7, Mdh2, Prdx2, Dbi, Uba52rt, Rps15a, Mt1, Taf1c, Cdk4, Rsph10b, Cacna2d4, Ppa2, Rps27l, Casz1, Macroh2a1, Iftap, Mrps33, Pts, Tpt1,
Uqcc3, Rsrc2

Down-regulated or lower (576):
1700030F04Rik, 2900097C17RIK, Aak1, Abhd12, Abhd18, Abr, AC149090.1, Acaca, Actr1a, Actr2, Agbl4, Agtpbp1, Ahcyl1, AI413582, Akap11, Akap6, Akap8l, Akt3, Aktip, Ambra1, Ank2, Ank3, Ankhd1, Ankrd11, Ankrd17,
Ap2a2, Ap2b1, Aplp1, Appl1, Arb2a, Arf1, Arf3, Arf5, Arfgef3, Arglu1, Arhgap26, Arhgap32, Arhgef12, Arid1b, Arid4b, Arl2bp, Arl8b, Arpc5l, Asap1, Ash1l, Atf2, Atf4, Atp1b1, Atp2a2, Atp2b2,
Atp2c1, Atp6ap2, Atp6v1c1, Atp6v1h, Atp8a1, Atp9a, Atrn, Atxn1, Atxn10, Atxn2, Azin1, B3galt1, Basp1, BC005537, Bcas3, Bclaf1, Bicd1, Birc6, Bltp1, Bmpr2, Bpnt2, Bptf, Braf, Brwd1, Btaf1,
Cab39, Cacna1d, Cadm1, Calr, Camk2b, Camk2n1, Camta1, Canx, Caprin1, Capza2, Ccdc88a, Ccni, Ccser1, Cdc42bpa, Cdc50a, Cdip1, Cdk12, Cdk5r1, Cdk5r2, Cds2, Celf4, Cers4, Chchd4, Chd2, Chd9,
Chka, Chn1, Clasp2, Clcn4, Clstn3, Clvs1, Cnot4, Cnrip1, Cops8, Cpe, Cpeb3, Cplx2, Cpsf6, Crebbp, Csmd1, Csrnp3, Ctbp1, Cyfip2, Dapk1, Dclk1, Ddx17, Ddx3x, Ddx42, Dennd1a, Dennd5b,
Dgkb, Dhx30, Dlg4, Dlgap4, Dmxl1, Dnaaf9, Dnajc5, Dnajc6, Dnm1, Dnm1l, Dpp6, Dpysl2, Dscam, Dst, Dtnb, Dtx3, Dync1h1, Dynll2, Dynlt3, Dzip3, Efr3a, Ehbp1, Ehmt1, Ei24, Eid1,
Eif4e, Eif4g3, Eif4h, Eif5, Elmod1, Emc10, Eml5, Eml6, Eno2, Ensa, Epb41l1, Epha5, Epm2aip1, Epn1, Erc2, Etnk1, Exoc4, Exoc6b, Fam168a, Fam168b, Fam193a, Fbxl17, Fbxo11, Fbxw7, Fgf12,
Fip1l1, Flywch1, Fnip1, Frmd4a, Fto, Fubp1, Fus, Rufy3, G3bp2, Gabbr1, Gabra1, Gabrb1, Gcc2, Gdi1, Gigyf2, Glg1, Glrb, Gls, GM26848, Gm4131, Gm48091, Gnao1, Gnaq, Gng3, Got1,
Gpatch8, Gphn, Gpm6a, Gramd1b, Grin1, Grip1, Gsk3b, H2bc27, Habp4, Hdac11, Hdgf, Hdgfl3, Hectd4, Herc1, Herc2, Higd1a, Hnrnpa1, Hnrnpa2b1, Hnrnpa3, Hnrnpd, Hnrnph1, Hnrnpu, Homer1, Hspa4l, Hspa8,
Hsph1, Hycc2, Ids, Ilrun, Impact, Ip6k1, Iqsec1, Itfg1, Jund, Kansl1, Kcnb1, Kcnd3, Kcnma1, Kcnq1ot1, Kcnq5, Kdm5c, Khdrbs1, Kidins220, Kif1a, Kif5c, Kifap3, Klc1, Kmt2a, Kmt2c, Kpna1,
Krit1, Larp4b, Lcor, Lmbrd1, Lnpep, Lpgat1, Lrp1b, Lsamp, Luc7l2, Macf1, Macrod2, Man1a2, Map4, Map4k3, Mapk1, Mapre3, Marchf6, Marf1, Mark3, Matr3, Pcm1, Mbd5, Mbtd1, Mecp2, Mef2c,
Mff, Mga, Mib1, Micu3, Mkln1, Mllt10, Mob4, Morf4l2, Pfn2, Mprip, Mrps26, Mycbp2, Myef2, Myl12b, Myo9a, Nalcn, Nalf1, Napb, Nav3, Nbea, Ncald, Ncam1, Ncdn, Nckap1, Ncoa1,
Ncor1, Ndrg3, Ndrg4, Necap1, Negr1, Nemf, Neurod2, Nfat5, Nfix, Nicol1, Nlk, Nmnat2, Nptn, Nrg3, Nrn1, Nrsn1, Nrxn1, Nsd1, Nsd3, Nucks1, Nudt3, Oaz2, Ociad1, Oga, Oip5os1,
Opcml, Osbpl1a, Osbpl6, Otub1, Oxct1, Oxr1, Pacs1, Pacsin1, Pafah1b1, Pafah1b2, Pam, Papola, Pcdh9, Pclo, Pcmt1, Pcnp, Pcsk1n, Pdpk1, Pgrmc1, Phactr1, Phf14, Phf20l1, Phf3, Pik3ca, Pitpna,
Pja2, Pkia, Plekha5, Pop5, Ppfia2, Ppig, Ppm1a, Ppm1h, Ppm1l, Ppp1cb, Ppp1r12a, Ppp1r9a, Ppp2ca, Ppp2r1a, Ppp2r2c, Ppp2r5c, Ppp3cb, Ppp6r3, Ppt1, Prickle1, Prkacb, Prkar1a, Prkar1b, Prkcb, Prkce,
Prkn, Psmd7, Ptbp2, Pten, Ptges3, Ptpn4, Ptprs, Pum1, Pum2, Pura, Purb, Purg, Qrich1, R3hdm1, R3hdm2, R3hdm4, Rab10, Rab11fip2, Rab14, Rab1a, Rab2a, Rab6a, Rab7, Rabep1, Rabgap1,
Rabgap1l, Rabl6, Rac1, Rad23b, Rala, Ralbp1, Rap1gds1, Rapgef6, Rasal2, Rb1cc1, Rbm25, Rbm26, Rbm6, Reep5, Relch, Rere, Retreg2, Rfx7, Rgs7, Rims2, Rmdn1, Rnf11, Rnf14, Rnf187, Rnf208,
Rnf227, Rock2, Rprd1a, Rsf1, Rtf1, Rtn1, Rundc3a, Runx1t1, Sbno1, Scamp1, Scamp5, Scg5, Scmh1, Sdha, Sel1l, Selenom, Selenot, Senp6, Septin7, Septin8, Serinc1, Set, Setbp1, Sez6l2, Sgip1,
Sik3, Sirpa, Slc12a5, Slc22a17, Slc24a3, Slc25a23, Slc30a9, Smc6, Smchd1, Smim10l1, Sms, Snap47, Snap91, Snf8, Snhg11, Snrnp48, Snrnp70, Sobp, Sorbs1, Spag9, Spire1, Spop, Sppl3, Sptan1, Sptbn1,
Srek1, Srgap2, Srpk2, Srsf11, Srsf7, Ssbp2, Stag1, Stau2, Strbp, Stx16, Stx5a, Sv2b, Syn1, Syn2, Syngr1, Syngr3, Synj1, Syt11, Syt4, Taok1, Tardbp, Tasp1, Tcaf1, Tcf4, Tcp1,
Tgoln1, Thoc2, Thra, Tjp1, Tm9sf3, Tmbim6, Tmcc1, Tmed2, Tmed9, Tmem161b, Tmem178b, Tmem9b, Tnik, Tnrc6b, Tnrc6c, Tom1l2, Tomm70a, Tra2a, Trappc6b, Trappc9, Trim2, Trim35, Trim44, Trpm7, Tsc1,
Tsc22d1, Tspan13, Tspan3, Tspyl4, Ttc14, Ttc17, Ttll7, Ube2d2a, Ube2d3, Ube2e2, Ube2g1, Ube2k, Ube2w, Ube3a, Ube3c, Ubl3, Ubn2, Ubqln1, Ubqln2, Ubr3, Ulk2, Unc79, Usp32, Usp34, Vps13b,
Vti1a, Wac, Wapl, Wasl, Wdfy3, Wdr33, Wdr7, Xpr1, Yaf2, Ylpm1, Ywhag, Ywhah, Zbtb7a, Zcchc18, Zcrb1, Zeb2, Zfp148, Zfp292, Zfp638, Zfp644, Zfp706, Zfr, Zfyve9, Zmym4, Zmynd11,
Zwint
